Gene list: abnormality of cell physiology
Species: Homo sapiens
Database: Harmonizome dataset GWASdb SNP-Phenotype Associations
Description: An abnormality in a cellular process. (Human Phenotype Ontology, HP_0011017)
Link: http://jjwanglab.org/gwasdb/gwasdb2/gwasdb2/go_trait/HP:0011017
Set type: phenotype
Association: gene-phenotype associations by manual GWAS curation
Measurement: genetic association by data aggregation from genome-wide association and other genetic association studies

Genes (410):
ST6GAL1 HLA-DQA1 PSMA4 PLA2G3 PIGQ FCER1A NVL ZC3H3 MGAT3 DNAJC6 LRPAP1 BTN2A1 PSMB4 JPH3 CUL9 SBF1 VOPP1 CCT2 CLEC16A NCOR2 TRDMT1 SORCS2 OSGIN1 LARGE2 TCF25
IL13 CST2 CXCL12 LTBP2 CPLX2 IVD UHRF1 SMARCB1 COL4A2 LZTR1 TAF4 TSPAN9 DIDO1 SPTBN4 TRAPPC9 ALDH1L1 ERGIC1 TNFSF13 ITPK1 NUP210 FUT7 ACSS1 ARVCF TFF1 EMC8
MARCHF10 IRF5 MCCC2 ILF3 COL13A1 PTPRN2 EIF2AK1 SPTBN5 PML TNFRSF13B STAT6 ABCC1 LAMA3 NCK2 WNK2 ACKR1 NFASC B4GALT1 SLC7A8 ABCF2 MAPKAP1 IFIH1 KMT5B PHACTR2 SEMA3F
CSMD1 BIN1 TP73 PITRM1 BACH2 GPR160 LAMB1 HLA-DQB2 NDST1 SLC38A10 RAD50 RECK RGS12 CACNA1I SEPTIN9 UGGT2 ATL1 IL4R SEPHS1 FXR2 ALDH1L2 LINC00299 MX1 SNORD48 RYR2
EGF SENP3 ITGB3 CEP131 LRRTM4 PLCG2 FOXP2 RELL1 SNTG1 ARMC3 HLA-A LRP1 RALGAPA2 CLRN1-AS1 HLA-DPA1 AAA1 ZBTB39 ERCC2 ARID5B IL2 WWP2 TRIM5 EPAS1 SGCZ VAV2
ELL2 ITGA11 STAB2 KCNIP4 EPB41L2 EPS15 SHISA6 DGKZ CPNE8 SLC22A5 CCDC40 SLIT1 LOC729911 LOC286190 PARVB TMEM132D SMYD2 GLI3 SMYD1 COL19A1 CACNB1 IGF2BP3 LPP UBE2R2 COL26A1
LINC00469 EYS PTPRT CTIF DNAH5 MDC1 POU6F2 RTCB SKI SORBS1 PRKG1 TRIM6 CNTNAP5 ANGPT1 CDK18 LINGO2 SKIC2 ABI3 CHD2 LBR PLD5 ETV6 NRG3 LOC100505940 JAKMIP1
ZNF423 REC114 AUTS2 AGR2 ELMO1 EIF2B4 TOPAZ1 CDH13 GFRA1 PDSS2 GPM6A ABL2 ACO1 LBP LRRC4C CYFIP2 SUCLG2 PIK3AP1 TMEM182 PRKN ANO2 FMNL2 SCUBE1 FRY CNTN1
SLC8A3 DYRK1A NSMAF ZNF804B SLC26A3 CARINH FAS EFCAB6 USH2A ROBO2 MTSS1 CNN1 MDGA2 MAGI1 MPRIP FOXP1 LOC100132735 GRM3 PTGER3 GPR158 ABCC6 DNAL4 CEP170B BEND7 ABCB9
SYT9 CACNA1E DNAH10 TAF3 SIK2 ATF6 CADPS SYNGR1 HRH1 HUNK LOC100132731 PROX2 DNER LOC643962 CNTNAP2 TENT2 TBC1D14 TMEM255B TEK IGFBP7 PRKD1 MON2 TTLL2 DNASE2B VPS13C
BORCS8-MEF2B RAB3C UMODL1 EMC9 PLCH1 PRICKLE2 PTPRR MEGF10 LRP1B PTGFR PNOC DOCK2 UBAP2 HLA-H POLR1HASP HLA-DPB1 SLC19A4P HLA-J HDAC4 CASR NRCAM HSF2BP HLA-DQB1 MSI2 TBC1D1
DOT1L MICA TBC1D31 PCDH15 CD86 CARD14 MAK TRIM26 IL40 LAMC3 NRP1 PPP2R2B PPP2R1B CDH11 FMN2 GABRR2 CSTA RFC3 MTCL1 LOC440600 ITGB2 SHROOM3 CNTN4 MYH13 MAP2
EDAR FAM162A FAXC ECT2L MMS19 IRF8 HCG9 TMPRSS7 DRD2 CDK6 TIMMDC1 CD80 C15orf40 GSK3B LVRN KCNIP1 OR10J1 RELN ASTL ST6GALNAC3 GDE1 RORA ETV5 PARP9 PTPDC1
CFTR KIF26B RAC2 ADGRB1 PTPRG AHI1 P2RX7 ARHGAP31 TRIM31 SRL PLCB1 SETBP1 CADM3 CELF1 FGGY GRM5 MAP6D1 OSBPL10 ZNF622 KPNA1 UBE2Q1 ABCG1 MTARC1 TK1 RYR3
LRP6 PDE4D MYO18B FOXN3 DACH2 RAB11FIP4 ZNF185 CAMKMT DNMBP ARHGAP30 GLIS3 RHBG CD46 FAM167A CCDC50 COPS9 GUCD1 C1orf87 CNTN6 NCAM1 ARHGAP21 DCUN1D1 PDE1A CDC50CP GREM2
CHD6 LOC646736 GXYLT1 ELL NUB1 TACR1 RSU1 SULF2 TPRG1 MAGI2 TECR DYSF SORBS2 NKAIN2 APCDD1L FBLN1 CHODL TULP4 MRPL53 CLHC1 MOGS B3GLCT PCLO RRP1B NALCN
MYO5C KCTD14 LPCAT1 CDH23 RAD51B IYD CHN2 MUC22 LINC00547 BTBD8
